Gene list: SCF-dependent proteasomal ubiquitin-dependent protein catabolic process
Species: Homo sapiens
Database: Harmonizome dataset GO Biological Process Annotations 2023
Description: The chemical reactions and pathways resulting in the breakdown of a protein or peptide by hydrolysis of its peptide bonds, initiated by the covalent attachment of ubiquitin, with ubiquitin-protein ligation catalyzed by an SCF (Skp1/Cul1/F-box protein) complex, and mediated by the proteasome. (Gene Ontology, GO_0031146)
Link: http://amigo.geneontology.org/amigo/term/GO_0031146
Set type: biological process
Association: gene-biological process associations from curated gene annotations
Measurement: association by literature curation

Genes (44):
- AMN1 (antagonist of mitotic exit network 1 homolog)
- FBXW7 (F-box and WD repeat domain containing 7)
- FBXW4 (F-box and WD repeat domain containing 4)
- FBXL9P (F-box and leucine rich repeat protein 9, pseudogene)
- FBXL8 (F-box and leucine rich repeat protein 8)
- FBXL14 (F-box and leucine rich repeat protein 14)
- FBXO38 (F-box protein 38)
- FBXL7 (F-box and leucine rich repeat protein 7)
- FBXW5 (F-box and WD repeat domain containing 5)
- FBXL6 (F-box and leucine rich repeat protein 6)
- FBXW11 (F-box and WD repeat domain containing 11)
- FBXL16 (F-box and leucine rich repeat protein 16)
- CCNF (cyclin F)
- FBXO27 (F-box protein 27)
- FBXL13 (F-box and leucine rich repeat protein 13)
- FBXL5 (F-box and leucine rich repeat protein 5)
- FBXO6 (F-box protein 6)
- KIF14 (kinesin family member 14)
- SKP2 (S-phase kinase associated protein 2)
- FBXO3 (F-box protein 3)
- FBXO17 (F-box protein 17)
- CUL2 (cullin 2)
- FBXL4 (F-box and leucine rich repeat protein 4)
- FBXO44 (F-box protein 44)
- RBX1 (ring-box 1)
- FBXL21P (F-box and leucine rich repeat protein 21, pseudogene)
- FBXL3 (F-box and leucine rich repeat protein 3)
- FBXL17 (F-box and leucine rich repeat protein 17)
- CUL1 (cullin 1)
- FBXO4 (F-box protein 4)
- NCCRP1 (NCCRP1, F-box associated domain containing)
- FBXO31 (F-box protein 31)
- DMAC2 (distal membrane arm assembly component 2)
- FBXL18 (F-box and leucine rich repeat protein 18)
- FBXL12 (F-box and leucine rich repeat protein 12)
- CUL5 (cullin 5)
- BTRC (beta-transducin repeat containing E3 ubiquitin protein ligase)
- FBXL15 (F-box and leucine rich repeat protein 15)
- FBXO2 (F-box protein 2)
- FBXO39 (F-box protein 39)
- SKP1 (S-phase kinase associated protein 1)
- FBXL20 (F-box and leucine rich repeat protein 20)
- FBXO9 (F-box protein 9)
- FBXL2 (F-box and leucine rich repeat protein 2)
